Organism: Homo sapiens
Source: Harmonizome dataset ENCODE Transcription Factor Binding Site Profiles (part 2 of 3)
Set type: transcription factor binding site profile
Association: gene-transcription factor binding site profile associations by binding of transcription factor near transcription start site of gene in cell line
Measurement: transcription factor DNA-binding by ChIP-seq

Genes, continued:
KNL1, ATL3, ZEB1-AS1, THG1L, HDAC7, ERGIC2, PEX3, RNF168, TIMM17A, VCF1, LEPR, PIERCE1, UGCG, CBX4, RAB1A, ZNF765, ZBTB40, CTC1, ZNF133, FAM89A, LOC100630918, VPS35L, WASHC3, NUDC, WASF1,
CENPT, LRCH4, TMEM14C, CIAO2A, GSTO1, PCOTH, OGFOD1, DMAC2, ITFG1, ST3GAL2, GGN, PSMB5, MYL12B, SOCS5, EXOSC1, H2AC20, ARPC2, C9orf43, TFIP11, ZNF528, ANKZF1, RNFT2, FAM120AOS, NFKBIA, CFL1,
ZNF350, CDR2L, TIMM50, SKAP2, STX4, DTYMK, ZPR1, RWDD2A, SNHG8, THOC5, LPP-AS2, TOB2, PLPP5, DOHH, CT62, MTHFD1, EBAG9, BAG3, NAT9, SGF29, SEC22C, FUZ, ZNF594, ZNF823, GLRX5,
TRAK2, LMBR1L, GNG3, UBLCP1, TRIM25, MRPL49, KDM4B, ZNF432, ZNF277, NAPEPLD, MCCC1, SLC9A8, MED26, ARID3B, SNX27, NEMP1, CFAP68, KMT5C, ANG, DUS3L, KCTD7, HNRNPUL2-BSCL2, CRLS1, PIGA, TOMM20,
PRELID2, ZNF883, TM9SF2, VSIG10, APOM, TMSB10, TTC21B, ATP7A, COMMD6, EFCAB6, RARA, GRWD1, AIRIM, CRELD1, ACADM, FLJ13224, LARS1, CKS2, FAM78A, HACL1, CLK2, KIF1B, H2AC12, FLJ33534, TMCC2,
PHF8, RPS10, VMA22, LRRFIP2, EXT2, ZNF324, ZNF37A, CHD9, MIS18A, ANXA11, SLC29A3, TM2D1, NUDCD2, ZNHIT1, LRR1, BRIP1, PAXBP1, PFKFB4, ZBTB43, ECI1, GNL3L, MIR200C, RBL2, CIRSR, ZNF616,
RBM17, ACTR2, EHD3, ZNF562, C8orf44-SGK3, LURAP1L, ZNF687, AGPAT1, LOC100289511, KIAA0586, RNF31, CELF1, UBXN2B, CNOT9, BCAT2, KHDC1, GPCPD1, FAF1, PEF1, HNRNPH3, PER1, PARL, PBRM1, USP19, ZNF141,
PXMP2, HJURP, MUC2, CNOT10, MRPL16, AUP1, ESS2, TOB1, TNS2, USE1, ZNF552, STK25, DNAAF5, EHD2, OSCAR, U2AF2, CDC42, EIF2B3, MIR935, ZNF512, ARHGAP5-AS1, ZNF749, EDC3, TMEM203, CENPF,
CEP120, SLC16A5, CCDC121, BAG5, TFE3, ATF2, LOC728613, TUBB4B, CYB561D2, UBE2D2, DUSP23, PPIEL, DMPK, HEATR1, SEPTIN10, ARHGEF2, SLC25A5-AS1, LMCD1, TADA1, LRRC37A3, PMPCB, SNORD104, SRRT, LOC100507053, CNPY3,
ZNF214, DNAJC13, EIF2A, HACD2, TIA1, SPG11, MFAP1, AP1M1, HROB, MARF1, ABHD17B, MYO9A, FZD8, PTK2B, MIR4521, DHRS1, GABPB2, GPKOW, SLC30A6, PRELID3B, MBTPS2, LOC284632, BOLA3, MIER1, KIF27,
DHX8, KIF22, HPD, ARHGEF1, ZNF708, CRADD, EXOC3-AS1, MCRIP1, BNIP3L, GATB, NUP42, FAM3A, CLDND1, RNF207, AMPD2, POLR3C, NUP93, LRRIQ1, ABHD15, RNF126, APBB2, TRMT2B, EFHD1, ZNF623, PPM1B,
PTP4A1, CHURC1-FNTB, PPIE, KHDC4, C2orf69, CCDC15, MEIS1, CCM2, NDUFAF1, GATC, AEBP2, SLC67A2, THUMPD1, BRD3OS, HSP90B1, DCAF7, NAPRT, NPAS4, LRP10, ETV4, PARP6, HMOX1, SDE2, FADS1, TRAP1,
RBMS2, ZNF296, NUP54, RCAN1, BATF3, BICDL3P, TULP3, RAB34, ZSCAN9, ST20, ARMC6, TRIM7, LACTB2, ACYP2, MAT2A, D2HGDH, EEF1AKMT3, XRCC1, ARPC3, SLC9D1, CASP9, ARMC7, SMG7, ATXN1L, CYRIB,
SHLD2, TLCD2, CAMKMT, AP4B1, CAMSAP1, TPM4, ATP5MJ, TAF1A, DYNLRB2, TAF8, ABCA1, ORAI3, SLC36A4, YLPM1, SNORD43, ST6GAL2, ZNF12, GOLT1A, LOC728323, TMEM186, DCPS, MIR1908, GIN1, PTCD3, SAR1A,
MIR4647, GTSE1, RNU6ATAC, ADSS2, MLF2, RPUSD3, XTBD1, ZNHIT3, ZDHHC13, ARL14EP, RARB, RHOG, SQSTM1, ABCA17P, PEX12, OSBPL10, COX5B, ZC3H6, SNHG20, SPTY2D1, JUNB, ZFYVE1, METTL13, SND1, TNFAIP8,
TRERF1, PLAU, SENP1, ITGA3, STIL, NSMAF, SNORA71D, ZBED1, ODC1, WDR48, SSBP3, H2BC18, DNAL1, GAN, TPK1, DAGLB, SLFN5, ENOPH1, SAT1, RBM18, HHAT, RBX1, LOC652276, CCNYL1, IDH3B,
PGRMC2, NOL6, MKRN2, MIR22HG, MVD, ANAPC4, SUZ12P1, TRIP13, LZTR1, ZSCAN20, EAF1, GLIPR1L1, NOP2, ABHD10, LRIF1, VIRMA, TMEM187, ATP5F1A, PRKCE, IARS1, SNAPC2, ZMAT2, EIF5A, LSM12, SPRING1,
MIR3912, SKIC3, TRNP1, TGOLN2, MFSD1, SELENOI, FASTKD5, PEX2, IKBKB, VHL, SDCCAG8, MIEN1, ENO1, LPCAT4, PKD1, JTB, TIPIN, ZMYND8, ZFP3, KAT5, GUF1, CUL9, KHDRBS1, RABEP2, FLAD1,
PSMC5, NDUFA12, POLM, FAM32A, MTIF3, GCFC2, MBD6, HEATR5A, MTRF1L, LOC100288842, RPS6KC1, POLR3E, MFSD8, ADSS1, GLB1L, MRPL3, DDX41, HAUS2, INF2, POLR3F, ZNF599, NFE2L2, SRSF8, ALKBH5, NIBAN2,
TMEM128, FKBP7, KYAT1, PDCD7, UBE2A, CD46, TXN, RPE, WASHC4, CERT1, POLR2G, CASP8, SYNGAP1, THADA, RAB1B, POLA1, HECTD3, ERRFI1, ELOVL6, C16orf95, TBC1D10B, DNMT1, G2E3, STX16, PATZ1,
TMEM35B, DHDDS, CIAPIN1, TRAPPC9, PRKAG1, SLC25A53, ERG28, UBE2R2, CBLN3, UQCRH, TMEM120A, NBR2, GOSR1, CYB5D1, SF3A1, TOR1A, DRC7, WDFY2, RPL14, ECHDC2, AGFG1, NPLOC4, GPHN, POLR2I, DNAI7,
SYT11, RNASEH1, GTPBP8, CDK7, PPP1R3F, R3HDM1, NINL, ENTREP2, YBX2, SIRT5, DMAP1, COPB2, RPN1, HTRA2, PFDN5, NIPAL3, ELL, CHTF8, KLHL20, PBX3, MPZL3, RCN1, OTULIN, NXPE3, RHPN1-AS1,
RNF213, BCAS3, PDCD6IP, ACLY, DHX15, ODAD4, ANKRD40CL, MSRA, PARP2, MIR4733, MIR141, GMPR2, SLC15A4, POGLUT2, SAAL1, SMC3, ZNF813, C6orf89, RPS20, BBIP1, RPS15, NRBF2, SWT1, SPIN2B, ZNF264,
PLEKHA1, C2orf68, PKP3, MRPS25, CHCHD5, ZNF586, SIRT3, WDPCP, MRPL30, TOX4, TDP1, GCHFR, SHOC2, PPP6R3, FOXH1, GNPAT, METTL3, DDX19B, AXIN1, PKN2, DCTN6, RREB1, HSP90AA1, TRIM6, STRN3,
MPHOSPH10, NPRL2, SOWAHC, DPH2, SLC35B4, ANKRD46, LOC100133091, MESD, POP7, TPT1, UHMK1, DHRS3, TIPARP-AS1, ENSA, ATF5, DHRS12, ENTR1, ILK, SNORD1C, GDAP2, KXD1, LASP1, CSTF2T, SNHG12, B3GALT4,
YIPF3, MIR4756, ZNF165, ZC3HAV1, TUBA1A, LRRC23, TCP11L2, MON2, POLK, RND2, NHP2, CRYM, IFT74, UCK1, MAFK, STAM, RHOQ, FBXO47, MKNK2, SHC1, HNRNPL, SLC11A2, BANF1, RNF166, SRFBP1,
NUMB, BBLN, ADA, PRIMPOL, LRRC59, PAAF1, MORN5, FOSL2, VAT1, LHPP, LOC344967, MIR1915, TASOR, ACAD10, MTOR, RPL26, FAM177A1, DBT, P2RX2, SFN, TRIM38, SLC35D2, RNMT, HOOK2, HIF1AN,
COQ10A, NCOA2, CHST11, DNAJC7, NABP1, LIMD1, ZNF850, DDX28, ERV3-1, GNPTG, SNORA21, COMMD1, SLC25A46, ZNF300, MPDU1, LINGO1, MED12L, PRKCI, PTPN1, ZNF48, PRR14, LIPT2, MGAT1, FBXO24, ZBTB5,
SEC23IP, PTDSS2, UNK, BZW2, STKLD1, TBX6, MIR4707, METTL1, PPP4R3A, RPS6KA3, GORAB, APBA3, EXOC6B, CHPF2, EDN1, RFXANK, PGM3, DKK1, SH2D5, AMN, MIR3615, GLA, USP35, FAAP24, BTG1,
PDCD2L, MTMR9LP, DBR1, NUP153, VAV2, ALAD, L3HYPDH, CEMP1, DLD, COXFA4L2, HEATR5B, DDX19A, GOLPH3L, MTRR, TTC23, ROCK2, POLR1D, TBC1D17, CDS2, NCDN, SLC25A23, PPP2R5A, ZDHHC1, CLDN12, HYAL3,
SLC4A11, FIBP, DNAJB9, ZNF79, WASL, G6PC3, LOC440700, PRMT1, SRSF2, L2HGDH, ZNF487, NCKAP5L, CDC42EP3, FDFT1, DNAJC9-AS1, ARL13B, NBEAL2, SLC35A4, SUMF2, UTP25, BRMS1, LINC00265, EMG1, ZWINT, RAD1,
CDCA3, JAG1, DPM3, PEX39, COQ10B, PRKDC, PFN1, RPS9, POLH, CENPA, TAX1BP3, ZNF692, SNHG3, ECH1, CDCA8, MRM1, KPNA2, SMCR8, RCCD1, MAP9, SEC23B, MIR4749, TMEM79, H2BC12, TMEM59,
TTC5, EIF2B2, NDUFA11, SF3B6, EOLA1, MED23, PHF1, ZNF584, PYROXD2, MIR4683, SPAG5-AS1, MARS1, TMEM43, DENND4A, ABCF3, SPATA6L, MUTYH, UFM1, ERGIC1, VPS26A, WDR44, RNF181, UQCR10, MIR3193, UQCC6,
SKA3, MED28, TNPO3, GCDH, PNPLA7, PEX5, MRPL13, GOPC, IGF2BP3, GDPGP1, MYH7B, CCDC191, PIP4K2B, S100A3, MIR760, PLEKHA8P1, GPS2, KLF10, DBF4, NFX1, SLC25A24, RETREG3, CPNE8, RAB2B, REX1BD,
CPSF1, TRPC4AP, NDUFS4, NT5C2, TAF3, TUBGCP3, WRNIP1, MRPL52, CMC4, FPGT-TNNI3K, MYL12A, JMJD7-PLA2G4B, TRIM4, S100PBP, IPO4, MMACHC, LOC100132352, PARP11, HNRNPLL, H2AC17, ACTB, ZBTB7B, TEPSIN, COQ7, ABCB6,
NSD3, SNORD31, ALG8, ERCC5, NXNL2, GABARAP, INO80C, PIGC, TGFA, PANX1, MEIS2, RAB2A, ATXN7L3B, FAM216A, RABGAP1L, TMEM101, TBCC, SNORD33, VCPIP1, FBXW7, CAD, LOC148413, AK2, MPG, SDHAF1,
DNAJB5, LAMTOR1, SWI5, CNIH4, ZNF417, DISP1, LYPLA2, DNAJC2, KIFC3, DNAAF10, DDB2, TRMT13, CDKL3, TVP23B, HSD17B7P2, MIR4784, ATP5MC3, MTPN, ARRB2, YIPF6, TTLL12, ATG3, PDGFD, PHACTR4, PEBP1,
TOP1MT, PCIF1, HPS1, PKIG, EXOSC4, ZNF718, GDAP1, KLHL18, MRPL20, ZNF35, PSMB6, RMRP, EIF4A3, ZNF548, MIR2277, MRPL48, NFKBIB, MIR425, SNX14, NELFCD, FDPS, CHEK1, CUL5, TEX19, ARPP19,
TP53I13, E2F7, AP5M1, HPS3, GON7, ZNF318, GPI, DNAJC1, PPP1R12C, SLC25A36, NUCLEOLIN, RUSF1, ADGRF3, EPS8, GGACT, SS18, MFN1, OAS3, UBA2, GPC1, RTN2, IFT81, KDM4D, BUD13, CDK10,
CCT8, DALRD3, CCT6A2P, PMS2, CCDC97, ZNF815P, GUK1, XIAP, PEAK1, ZNF302, ABCD1, HOXB6, PADI3, YJU2B, PLD3, SLC25A21, DUS4L, RWDD1, SNORD42B, RAC1, HINT1, CD2BP2, SZT2, EMC3, NUP205,
H3C8, SLC35C1, SLC25A16, HMCES, ADRM1, AGGF1, VPS4B, CFAP418, TBCD, SINHCAF, ATIC, ARHGAP12, PTS, AGL, SLC31A1, ADCK5, C9orf40, HLA-E, NEK9, NUMA1, RABGEF1, PUM3, FAM234A, AGO3, CPAP,
HCG25, ELMO2, PRCP, NUP35, ASPHD1, HNRNPK, SH3YL1, PPAT, GRAMD1A, SMAD6, DRG2, TSLIG3A, TNFSF13, RPP30, EXOC2, LINC00261, ACVR1, WDR87, HDAC11, ATP5MC1, SLC25A40, CDK8, ASB1, RBM39, IFT80,
LOC285626, FTSJ3, SUPT6H, BRWD3, PRRT2, FLJ37035, LYRM7, ALG13, PSMD9, MRPL58, DICER1-AS1, LZTFL1, BRD9, JDP2, UBR5, ELK1, CENPH, GPATCH1, MLYCD, MBD5, SDHAP1, MOB3A, C5orf63, WDHD1, NAA20,
ZNF2, FBXO21, PAIP2, UGP2, ANKRD24, GSPT1, MAPK6, VPS11, PTMA, YPEL4, TAB3, STRAP, EPC1, EIF2B5, PGAM2, MTFP1, VGLL4, DNAJA3, CYP1B1, ARRDC3, TRAPPC3, ZNF41, DENR, CHMP3, SCAND3,
EVI5L, USP1, DNAJC14, RETREG2, RPL13A, GPBP1L1, THNSL1, RAB30, TMEM131, UTP20, ZNF630, LNPK, MAML1, SEH1L, TRDMT1, ANKRD54, GCNT3, MBD1, MCEE, LIMS1, PNPLA6, PIGL, CSE1L, SAMD10, ARMH3,
POP1, PMEL, NR6A1, ZNF668, SYNJ1, GLOD4, IL11RA, OLMALINC, ARIH1, CA5BP1, PRXL2A, NUP85, CCT6A, PRP4K, DIS3, SNORA48, SLC66A3, MIR4536-1, BORCS5, ATG4C, ANAPC5, BLOC1S4, MIR3143, METTL17, DHX34,
FNTA, LIG1, NFE2L3, GPR160, RPL23AP53, LRTOMT, DDIT4, MAN2A2, PSMG4, RNPS1, SHKBP1, SNORA6, RNF7, TGFB2, NFKB1, ZNF180, RSRC1, ERLEC1, TPD52L2, SLC38A7, ZNF132, CANX, HSD17B4, GTF3A, MAK16,
SLF2, TRMT10C, WDR25, ZCCHC4, PLEKHA8, SIPA1L3, ZRANB2, TDG, RCOR3, ATP5MC2, TMCO1, ANKHD1-EIF4EBP3, CEP57L1, KCNJ5-AS1, LOC730668, CENPO, MKRN3, ANKHD1, DIAPH1, CCNT1, TCTN3, ARRDC2, STARD3, GSTCD, TRIM62,
UQCRB, SETD6, GPN2, AHCYL1, NF1, MON1A, TMEM132A, ALKBH8, EMC10, HOXA4, STN1, APH1A, PYROXD1, CARMIL1, SART3, KIF16B, ARHGAP11B, ZNF281, LRRC56, RNF32-DT, INPP5B, IPO11, DZANK1, RAB4B, TXNL4A,
RPL35A, ATAD5, ZNF525, LMNB1, GSTO2, NOL11, CCZ1B, YPEL5, SZRD1, TSR2, MAP3K14, MRPL17, GNB2, RPA2, ACTL6A, SLC7A6, SARS2, RHOB, ZNF684, SSR3, CNOT3, BRK1, HIC1, HGS, ZNF57,
MTA2, RANGAP1, ARPC4-TTLL3, MEX3A, LOC100507564, IDI1, ZHX1-C8orf76, BORCS8-MEF2B, ZNF3, AIP, DDA1, TYMP, MTREX, EYA3, SPAG4, RAB11B, ZNF333, STX6, UQCC1, ATG2A, C1orf35, FGFR1OP2, RPL41, ANKRD49, SNORA65,
ERP29, CSKMT, VCP, POLR3GL, SRSF3, CPSF4, RPL29, LUC7L2, SELENOT, QSER1, FKBP9, BCLAF1, PRAME, CHMP2B, ANKRD31, TMEM170A, ABHD18, N4BP2L2, MSL3, POLDIP2, SPPL2A, BET1, ISCA2, RAE1, SRRM2,
MCOLN1, MED9, RAPGEF3, UTP23, USF1, EIF3D, OLA1, HOXB5, PSMB3, DELE1, LIAT1, USP36, TMED9, LRRC49, RPS5, FBXO11, GPN3, UFC1, XRCC6, APTX, ZNF689, PPWD1, PRMT5, NACA, RAPGEF6,
GFM1, STOML1, GLT8D1, CHORDC1, ITLN2, KCTD10, NLRP14, EXOSC5, CLTC, LAMB1, SUMF1, SDR42E1, FRAS1, AMH, P2RX4, P3H2, DNAJC17, SNORA3A, NLE1, RPTOR, ADISSP, SP4, CHMP1A, DNM2, MAN1B1,
PICK1, SNRPA1, RAB8A, SCAF11, MRPL12, RHEB, TYSND1, TRIM28, PFN4, TRIM11, MTCP1, GALK1, ZNF397, RIBC1, CDK11A, MTFR1, PFKM, HOXB8, RNF187, SCAMP3, WDR19, CINP, INTS8, HERC4, ARGLU1,
LOC389247, LCTL, CS, MIR92B, CDKN2AIP, MIR7-3HG, TCF25, ABRAXAS2, CGAS, ARID1A, LDHB, CCDC24, TTC21A, CPT2, ZNF566, TCP11L1, FBH1, PICALM, SLC30A7, ACE, ARF6, ZNF837, PPM1N, ZNF619, SBDSP1,
NSL1, ATP6V0B, ZC3H12A, PIM2, CHMP5, TM9SF1, TOM1, MIPEP, CD8A, CLN3, ADAM10, TCAF1, XRCC2, STOML2, MOV10, ZNF134, TRAPPC4, FLYWCH2, NR4A3, TSSK6, LEMD2, MATCAP2, TMA16, RUSC1-AS1, SPAG8,
TRIM44, MIR3648-1, MAVS, SEMA6A, ASPSCR1, MAP3K12, POLRMT, XRN1, COPG1, CTH, MIR4734, MGAT4B, TIMM8A, UHRF2, ACTR3, EP300, ZNF846, TBC1D25, TMEM106A, PMS1, SNORA71E, CCAR1, RBM25, RIPK2, PIP4P1,
SLC33A2, ZNF202, TSLIG3C, FGD6, RNASE4, RANBP2, WASF2, FAM161A, RPP25, GABPB1, SREK1IP1, RBM10, SPAG5, PSMA4, C17orf100, CYREN, MROH6, TP53I3, HMBOX1, CHP1, MDM4, ZWILCH, MIR1204, RBM22, MRPS14,
COX6A1, PKM, WRAP73, NRDE2, METTL26, PACS1, MIR4519, SNHG32, ZNF696, RANBP1, NOD1, AAK1, SNX8, CTSA, CTSO, DIDO1, DNAJC9, ERLIN2, PPFIBP1, POLL, PELP1, DCTN5, RBM8A, GCC2, MIR659,
COQ5, SP110, RANGRF, ANLN, MTF2, MIB2, NT5DC2, SCRN1, WASHC2C, COG3, TBC1D15, SNORD101, CELSR3, SMARCC2, ULK1, CSNK2A2, THAP7, RTF2, NFS1, SS18L2, FLVCR1-DT, NDUFAF6, GGA3, RBBP9, SOX12,
MSRB1, CYSTM1, SPAG16, CHCHD7, FBXO41, OSBPL3, FAM168B, SLC25A20, RECQL5, PMS2P5, ABCA15P, TMEM134, PPP1R15A, PIH1D2, LOC100130417, TLE3, CCNL1, ANAPC10, KIF3B, NEDD1, UGGT2, C22orf46P, CCT6B, FAM162A, DUSP11,
DNAJB14, JAK2, MAP3K4, E2F8, KIAA1191, TUFT1, HNRNPA2B1, ECD, SREK1, RTKN, ITGB3BP, SNRPB, ANKRD34A, ANKRD12, LAMTOR2, ABI1, FZD1, ZNF576, UBE2L3, RNF139, SRSF7, ZNF182, NRP1, COPS8, TRIM5,
PLEKHM3, MIR4453, ZFP36L1, FANCC, SPHK1, RRAGA, UNC93B1, SLC45A4, SNORD26, PIGM, MYCBP2, TOMM22, TMEM259, FKBP1A-SDCBP2, SCFD1, UBE2I, EIF1AD, GOLGA8B, CFDP1, MIR3199-1, ZC2HC1C, SNIP1, ING2, ACTG1, CORO1C,
TLCD4-RWDD3, AAGAB, ARPC1B, ADAMTS17, MAGEF1, CNTROB, HPS5, LINC00862, NDUFB9, LYSMD3, HAGH, FMO5, TEX22, GSR, ST20-AS1, LOC100506083, SCLT1, MIR4426, NPFF, RPL36A, NRAS, ATP6V1C1, ZFAND2A, ZNF284, PRKAB2,
MED18, ATP5MF-PTCD1, H3C2, CRAT, GNRHR2, NPHP4, MAP2K7, CTNNBL1, MYLK-AS1, TMED8, ZFP91, BROX, BUB1, ELAC1, PIKFYVE, ATP6V1G1, RBM12B-AS1, KHK, RPL24, USP38, RPAP3, DNTTIP2, GARIN5A, ABCB7, ZNF585A,
RALY, RNF5P1, MIRLET7BHG, G3BP1, ZCCHC3, SUCLG1, PSMC3IP, VRK3, WASH2P, QPCTL, ZC3H4, NME4, ELP5, SNORD88A, SPATA24, NANOS1, UBE2M, FAM201A, GLE1, RBSN, DCAF17, MRPS18A, ANAPC2, ACTMAP, C1D,
SEC14L1, GSTA4, TRMT10B, RER1, YARS2, TOR2A, CEP55, AGA, ERGIC3, GSTP1, COA3, GATAD1, MIR22, HSPBAP1, EIF6, KCNG3, ASCC2, PIGY, DNAJC19, GPATCH2, GPX8, PDF, RAD51, SCAF1, RPL8,
UBE2S, MTBP, PRPF31, PET117, CCDC39, POLR2K, KANSL2, TTC19, BRD8, FASTKD1, POLR3B, PON3, HGD, PRKY, FGFR4, MTRFR, GLRX3, SGTA, KIAA0825, RLIG1, PSMD2, CCDC14, SQOR, FKBP2, LUZP6,
BCL2L12, EEF2K, YIPF2, G6PD, SARM1, ACTR6, EXOSC6, KMO, EOLA2, EIF3M, ARIH2OS, FBXO16, PGLS, IFI27L1, IRAK4, CHSY1, ABCA3, MIR33B, AKIRIN2, ACTN3, SAP130, EIF3F, LPAR1, CEP83, RBM15,
NUMBL, PIGS, ARHGDIA, COX6B1, EFNA4, SNORA61, ZNF622, FAAP20, SAP30BP, MAP3K11, TCP1, TXNDC17, DAD1, KIAA1143, ZNF653, NAGK, ORAI1, SPATA4, CDK4, TOM1L2, ZNF579, TSNAX-DISC1, LIN7C, CLPTM1L, FNTB,
FFAR4, PASK, SENP3, ARL5A, CNPY4, BAZ2B, AZIN1, FIMP1, RPS26, PPP1R12A, CCL2, RUNDC1, CACYBP, HACD1, SUGT1P3, SUB1, GPR155, KIFC2, LOC145783, PAFAH2, TFPI2, PPP1R15B, ZNF212, THBD, TRIM52,
RFT1, RPS27L, CCDC47, MICOS13, CFAP119, SRCIN1, DHFR2, UQCRQ, KLHL27, CC2D1B, PDLIM5, SPAG7, NCBP2, LINC00474, MTCH2, TMEM219, UCHL5, DPY19L3, TELO2, RFX3, STARD7, METAP2, RPS6KB2, H2AC21, GANAB,
FBXW8, MTG1, TIGD7, ATXN2, RAB6A, GOLGA7, MED11, NUDT18, BICD2, ZSCAN26, ARF4, MYO19, KDM5A, TYW1B, ZNF500, OXR1, GRK5, TRA2B, TPRKB, LOC100630923, SPICE1, IST1, ZBTB4, SUPV3L1, ERBB2,
KIF9, NDUFA5, MIR4678, RRS1, RNASEH2B, KDM6A, TFAM, MLLT10, SERPINB1, GRAMD2A, FIG4, ZDHHC5, TBCEL, CORO1B, EMC8, AP1G2, RNF44, ANKRD13D, DIS3L2, ZNF766, ZBTB41, TRIM41, SCYL3, EZR, KRT8,
TERF2IP, VMAC, LRFN4, TOMM34, LOC100268168, NAT10, GPATCH11, SLX4, CUEDC1, SLU7, MIR4674, MIDN, EFHD2, ZNF461, TIMM17B, RPS7, PCNX4, ACER3, POLR2J4, DAPK3, PAFAH1B1, MAPK1IP1L, NOAZFP, RPS4Y1, MIR663B,
CFAP20, TRIP12, WHAMM, KIF20A, ASCC1, SETDB1, ADM, MED10, GUSB, DNAJC5, CTIF, PNPLA4, WDSUB1, NDUFB3, FMC1, P4HB, GOLT1B, ABT1, ATP6V1D, ANKRD16, UCKL1, MBTPS1, GLIS3, SRP72, CCDC134,
MIR1539, SMARCD2, SAFB, BORCS7-ASMT, SEC22B, DNAJB6, ADAM15, IPMK, RAB11A, FAM221A, MDP1, PNPLA8, TAMM41, CLDND2, SLC25A28, SLC25A51, MEMO1, BIRC3, PRPF38A, SNORA10, RPL38, POMP, GSDMD, PMS2P4, DTNBP1,
RPLP2, LOC100289561, FAM174C, LYPD3, CRYZ, SLC44A1, NFYA, MLKL, CETN3, GPAM, UROD, MYBPC2, ZNF341, POLR2B, DCAF1, MIR4716, WDR36, ZNF721, MPC2, PINX1, RBM4, NEMP2, TYW1, KIF2A, ZNF23,
RFX1, RABL6, ARF3, GAPDH, VAPA, KARS1, NSUN6, ATP6V0A2, PLAG1, CREB3L4, COA8, NCSTN, IQCB1, POLA2, FAM204A, ANKRD13B, HMOX2, PHLPP1, ZNF717, MAMSTR, PEX11B, CHFR, ZNF292, CLCN7, CAB39,
DMTF1, TBC1D10A, TCN2, HNRNPH1, GPN1, DIMT1, IL6ST, RPL18A, PCDHGB1, TBC1D22A, PPM1H, IRF3, NAXE, CAP1, MIR4482, UBAP2L, TNPO2, FRS3, SSBP1, COL1A1, PYGO2, DIP2B, ACADSB, ZNF384, PARD6A,
BPGM, ACBD5, TM7SF3, HNRNPA1P10, DCLRE1C, ZNF761, HADHB, APPBP2, CNOT7, MITD1, TMED10, ALDH3A1, SNORD27, AGPAT5, FHIP1B, PUF60, HES7, TTLL13, WDR27, HSPE1, WTIP, EFNA1, ZNF524, GTF2H2C, DCAF15,
DDX49, MKI67, LOC440028, LOC100507462, MTHFSD, PPP2R5B, MIR3610, GATAD2B, ATL2, SPA17, TMEM92, RASAL2, RPL23, CWC27, CAMLG, SH3BGRL3, DPP7, TTC17, SNORA14B, ALG5, OSGIN2, DGAT1, MIR21, RSPRY1, ATP23,
BLOC1S3, MED20, SCARNA16, FOXM1, MRPS23, ZNF582, C19orf48P, SPRTN, PRAF2, SLC35H1, LRP12, SRP68, SNRPG, ITM2C, IFTAP, R3HCC1, GPRC5A, CCPG1, GBA2, ALS2, MEIOC, RABL2A, TMEM14A, SAMM50, ZFYVE27,
TTC23L, NDUFAF7, BCL9L, RALGPS2, CLCN2, SETD1A, APLP1, NFE2L1, LXN, COPA, USP49, EXOSC3, CDK2, RNF34, ZNF169, C8orf82, SSU72, HEATR6, FAM149B1, TEP1, CCNK, TRAPPC6A, TBCE, MOAP1, RALGAPA2,
RTTN, TNPO1, ZNF234, TK1, DYRK1B, POM121C, MGAT2, NKIRAS1, SRSF4, NME9, TCEANC2, PIGB, YWHAB, ELMOD2, SFR1, TENT5A, ZNF485, TMEM38A, CENPU, COPZ2, SLC35E1, RPL7L1, POLI, KRABD5, SEMA4B,
SRP9, SLC1A5, DAZAP1, AP1AR, RNF4, GPD2, TAF2, TSG101, TYW3, NKIRAS2, LINC01547, ACP2, ATF1, SMYD5, MAGED1, ANKRD13C-DT, JUN, ABCC5, TIMCC, COQ9, CALR3, OAZ3, NATD1, POLR1G, ERCC6L2-AS1,
PYCARD, H4C16, ZNF267, NSFL1C, WDR77, GAK, DLST, TMEM175, H4C3, C20orf144, ISCU, BTAF1, CAPZA1, COPS3, FBXO17, CMTM6, EHD1, METTL23, SFT2D3, RAN, MSH2, SUDS3, ZNF428, PLA2G15, MEN1,
PRRG2, MED6, ZNF672, PSMA6, BPTF, TMC4, CTU1, MICOS10-NBL1, POC1B-GALNT4, MCTS1, TOR3A, LYSMD4, ANTKMT, TMTC3, PRICKLE4, ATF6, CXCL2, SELENOH, TSPAN31, ACTR8, ERCC1, HSP90AB1, RALBP1, MATR3, NUFIP2,
ZNF92, CIAO1, UXT, TRIM6-TRIM34, APOOL, AP3S2, SP2, MRPL43, WDR93, DDX18, MNMIP1, CDC40, LANCL2, PGGT1B, GTSE1-DT, ENC1, UGDH, LRRC14, ATP6V1E1, CIAO3, SNHG1, ZNF17, YARS1, POLG2, ANKRA2,
DOCK10, NDFIP2, EIF3B, CLCC1, USP20, SERTAD3, NFAT5, NBR1, TOP3B, DCAF8, DNAAF4-CCPG1, BBS1, RAB11FIP2, EMP3, LOC645513, SLIRP, RABL3, LOC100287015, PSMD10, RAB7A, MAP4K3, ADSL, FAM91A1, ENTPD3-AS1, CCDC126,
ZNF431, FBXO25, KDM3A, ABHD13, DUSP18, ERI2, MCM2, ZFTRAF1, TGFBI, LOC646862, ATN1, TUBGCP2, SNORD12, RHBDD2, VAMP1, CCDC142, ABL1, FBXO45, NNMT, AKIRIN1, RPL36A-HNRNPH2, STAM2, SDF4, LACTB, WDR81,
CNEP1R1, KPTN, PHB1, MZT2B, CCDC117, CCDC61, EMC9, INO80B-WBP1, DNAJB2, ZNF773, GBA1LP, TEX2, CCDC59, SUGP1, NSUN3, SURF4, ANXA2, BFSP1, KCTD13, LOC100288069, STARD3NL, FBXO22, CXXC1, TFAP4, OSBP,
ZNF273, RPIA, FASTK, USP39, COX7C, MADD, CXorf58, VEZF1, HAPSTR1, PHF13, TTYH3, FXN, ADH5, CATSPERZ, ATM, RPS3A, VPS4A, FCHO2, MYL6B, ZNF436, IQCH, SCAI, TUT7, PRKCSH, PRMT2IP,
MIR1281, CAAP1, ZNF460, MYO9B, HMGB2, DDX55, SCAND2P, CHRND, APEX2, COPS2, ARV1, AMN1, ANKRD20A2P, RGL1, ARL2BP, PRDX1, NEU1, CIP2A, SESN1, ARID4B, B3GNT2, USP33, AGBL5, DDIT3, ANKRD13C,
TBL3, FTO, CABLES2, SRA1, INTS10, TMEM72-AS1, RBMX, MRPL47, ATP2A3, RALB, TEN1-CDK3, RPUSD4, MIR4472-2, ABCB8, ASB9, RNF41, OSBPL8, LOC399815, MRPS31, DESI2, NADSYN1, ZNF593, CREM, SLC7A11, SEPTIN2,
RAD51D, MAGOH, SCAMP5, CDK5RAP3, THAP8, CNPY2, EDRF1, TCF12, SP1, ARL8B, CNOT4, FRAT2, NUDT9, MIR4492, TRPT1, PYGM, MGAT5B, SMIM8, DCPH1, PKMYT1, SMAP1, RPS29, CALU, PAGR1, CLCF1,
ZC3H18, ZNF611, RAB33B, CHURC1, PXT1, TNS3, ZNF621, RPS12, NPAT, LOC100379224, UBC, POLQ, MDH2, HASPIN, SRRM1, CITED4, DMAC2L, DPH1, FKBP3, SOCS2, CIRBP-AS1, ATG4A, MT2A, DCAF16, C19orf53,
NDST2, MRPL57, ZNF784, TMEM116, GSTK1, CA11, GLI4, NSUN2, SEZ6L2, CCDC25, PTDSS1, ZNF570, USP21, BDP1, CUTC, DBP, TOPBP1, DPF1, YDJC, TCTA, ZNF324B, ANGEL2, SNORA24, TAF6, GRPEL1,
GORASP2, ZFAND4, GMPPA, SUPT3H, RAB13, LIN37, ZFAND5, PPP1R12B, AGMAT, ESYT1, CCNT2, GALNT4, CCDC157, FKBP11, BLOC1S1, FAM76B, PRRC1, TRIAP1, CSNK1G3, SYMPK, IFT38, LOC100130691, IRF2BP1, TNKS, ALG1,
TSFM, CSNK1A1, YRDC, WDR37, CNOT1, AOPEP, SF3B4, ZBTB37, LOC643770, TPP1, ETV2, ZBED8, TMEM60, KLHDC10, ORC5, TBC1D5, CCDC82, CYTH2, MIR153-1, HNRNPA1L2, EDEM3, DDI2, TXNDC15, RAD51B, NGRN,
AMZ2, IZUMO4, LIMK2, GHITM, MEIG1, STAG1, MORN4, DUS1L, MAP2K5, ORC2, POLR2J, SEC31A, SYT7, FUS, CACTIN, IFT56, GMPS, GSK3B, CAPRIN2, SPAST, HAUS5, RAD52, RPP14, TNFRSF10A-DT, TMEM167B,
ERICH1, NBPF1, ZEB1, DDX12P, NDUFA1, SNAI3, NICN1, LMTK2, REEP5, NUP188, ID2, PPIA, PPIB, GOLIM4, ZNF670-ZNF695, GCC1, FDXR, PPP2R3C, SRGAP1, SAMTOR, TBC1D13, PNISR, FUT8, RAP2C, TMEM87B,
LUC7L, RGL2, NDUFC2, GRK4, CREB1, TSEN54, LMNB2, CRIPT, TACC3, KPNA6, CSAD, TMEM222, MIR554, TMC8, STK4, RINT1, TRUB1, TAS1R1, HAUS8, H3C1, SNRPD2, PRIM1, BICRA, ANP32B, ZNF283,
TRPC1, LBH, MED27, COPS4, CYP20A1, SLC35F6, DDX1, BCL3, VAPB, TGFBR2, CEBPZ, SLC25A44, RWDD3, WDR74, MAFG, GLUD1, AKAP11, FGF18, SSR2, ATP6V0D1, TMOD3, PRDM15, NOXA1, RAB24, NTRK1,
ZSCAN2, ZFP28, EIF3E, NDUFAF8, TP53RK, DYNC2I1, ADNP, PVT1, DNAJC4, IFT20, ATF6B, ATG13, PMVK, SH3BP5L, WDR26, MTHFD2, SLC49A4, MZT2A, MRPL44, HCG11, DCAF12, RC3H2, SLC39A3, TGS1, EFCAB12

Set: ELF1_A549_hg19_2
